Organism: Pseudomonas aeruginosa PAO1
Source: Gene Ontology annotations
Aspect: biological process
Evidence codes: IEA electronic annotation

Genes annotated directly (2):
- PA0387 (non-canonical purine NTP pyrophosphatase): involved in, IEA
- PA4789 (hypothetical protein): involved in, IEA

Further genes annotated to more specific terms (1):
- PA0935

GO term: nucleoside triphosphate catabolic process
The chemical reactions and pathways resulting in the breakdown of a nucleoside triphosphate, a compound consisting of a nucleobase linked to a deoxyribose or ribose sugar esterified with triphosphate on the sugar.
Identifier: GO:0009143
Synonyms: nucleoside triphosphate breakdown; nucleoside triphosphate catabolism; nucleoside triphosphate degradation
Parent terms: is a catabolic process; is a nucleoside triphosphate metabolic process
Child terms with annotated genes: UTP catabolic process (1)
